M band (GO:0031430)
Homo sapiens, miEAA, GO Annotations indirect mature

microRNAs (46):
- hsa-miR-5692a
- hsa-miR-6848-3p
- hsa-miR-3187-3p
- hsa-miR-3155a
- hsa-miR-411-5p
- hsa-miR-4755-3p
- hsa-miR-548s
- hsa-miR-4662a-5p
- hsa-miR-122-5p
- hsa-miR-335-5p
- hsa-miR-574-5p
- hsa-miR-944
- hsa-miR-588
- hsa-miR-148b-3p
- hsa-miR-548t-3p
- hsa-miR-633
- hsa-miR-1-3p
- hsa-miR-6855-5p
- hsa-miR-6890-5p
- hsa-miR-590-3p
- hsa-miR-149-5p
- hsa-miR-223-5p
- hsa-miR-3170
- hsa-miR-193b-5p
- hsa-miR-1303
- hsa-miR-484
- hsa-miR-3976
- hsa-miR-3155b
- hsa-miR-5680
- hsa-miR-548aa
- hsa-miR-3163
- hsa-miR-6843-3p
- hsa-miR-155-5p
- hsa-miR-4701-5p
- hsa-miR-877-3p
- hsa-miR-4435
- hsa-miR-197-3p
- hsa-miR-548ap-3p
- hsa-miR-647
- hsa-miR-4781-3p
- hsa-miR-6801-5p
- hsa-miR-137-3p
- hsa-miR-5587-5p
- hsa-miR-6867-5p
- hsa-miR-483-5p
- hsa-miR-4716-5p
